Organism: Rattus norvegicus
Source: Gene Ontology annotations
Aspect: molecular function
Evidence codes: IDA direct assay; TAS traceable author statement

Genes annotated directly (2):
- Bex3 (brain expressed X-linked 3): enables, IDA PMID:10764727
- Fgf5: enables, TAS PMID:11779149

GO term: nerve growth factor receptor binding
Binding to a nerve growth factor receptor.
Identifier: GO:0005163
Synonyms: NGF receptor binding
Parent terms: is a death receptor binding; is a neurotrophin receptor binding
